intrahepatic cholestasis
Homo sapiens, DISEASES (Jensen lab), knowledge channel; confidence from 1 to 5

A cholestasis characterized by impairment of the bile flow caused by obstruction located in liver.

Identifier: DOID:1852
Synonyms: intrahepatic bile duct obstruction; Intrahepatic Biliary Stases; Intrahepatic Biliary Stasis; intrahepatic cholestases; neonatal intrahepatic cholestasis
Parent terms: is a cholestasis; is a liver disease
Child terms with annotated genes: progressive familial intrahepatic cholestasis (3); intrahepatic cholestasis of pregnancy (5); benign recurrent intrahepatic cholestasis (2); Alagille syndrome (3)

Genes annotated directly (1):
- ABCC2 (ATP binding cassette subfamily C member 2): confidence 5, MedlinePlus

Genes annotated directly: confidence 4, UniProtKB-KW (15):
- AKR1D1 (aldo-keto reductase family 1 member D1)
- AMACR (alpha-methylacyl-CoA racemase)
- CYP7B1 (cytochrome P450 family 7 subfamily B member 1)
- HSD3B7 (hydroxy-delta-5-steroid dehydrogenase, 3 beta- and steroid delta-isomerase 7)
- KIF12 (kinesin family member 12)
- MYO5B (myosin VB)
- PSKH1 (protein serine kinase H1)
- SEMA7A (semaphorin 7A (JohnMiltonHagen blood group))
- SLC25A13 (solute carrier family 25 member 13)
- SLC51A (solute carrier family 51 member A)
- TJP2 (tight junction protein 2)
- USP53 (ubiquitin specific peptidase 53)
- VPS33B (VPS33B late endosome and lysosome associated)
- VPS50 (VPS50 subunit of EARP/GARPII complex)
- ZFYVE19 (zinc finger FYVE-type containing 19)

Genes annotated directly: confidence 5, MedlinePlus | confidence 4, UniProtKB-KW (4):
ABCB4 ABCB11 NR1H4 ATP8B1

Further genes annotated to more specific terms (3):
- ABCA2 (ATP binding cassette subfamily A member 2)
- JAG1 (jagged canonical Notch ligand 1)
- NOTCH2 (notch receptor 2)
